# tRNA aminoacylation for protein translation

Organism: Sus scrofa
Source: Gene Ontology annotations
Aspect: biological process
Evidence codes: IEA electronic annotation

The synthesis of aminoacyl tRNA by the formation of an ester bond between the 3'-hydroxyl group of the most 3' adenosine of the tRNA and the alpha carboxylic acid group of an amino acid, to be used in ribosome-mediated polypeptide synthesis.

Genes annotated directly: involved in, IEA (33):
- KARS1 (lysyl-tRNA synthetase 1)
- RARS1 (arginyl-tRNA synthetase 1)
- LARS2 (leucyl-tRNA synthetase 2, mitochondrial)
- WARS1 (tryptophanyl-tRNA synthetase 1)
- MARS1 (methionyl-tRNA synthetase 1)
- NARS1 (asparaginyl-tRNA synthetase 1)
- RARS2 (arginyl-tRNA synthetase 2, mitochondrial)
- VARS1 (valyl-tRNA synthetase 1)
- CARS1 (cysteinyl-tRNA synthetase 1)
- EPRS1 (glutamyl-prolyl-tRNA synthetase 1)
- HARS1 (histidyl-tRNA synthetase 1)
- GARS1 (glycyl-tRNA synthetase 1)
- TARS1 (threonyl-tRNA synthetase 1)
- CARS2 (cysteinyl-tRNA synthetase 2, mitochondrial)
- WARS2 (tryptophanyl tRNA synthetase 2, mitochondrial)
- IARS2 (isoleucyl-tRNA synthetase 2, mitochondrial)
- PARS2 (prolyl-tRNA synthetase 2, mitochondrial)
- DARS2 (aspartyl-tRNA synthetase 2, mitochondrial)
- LARS1 (leucyl-tRNA synthetase 1)
- IARS1 (isoleucyl-tRNA synthetase 1)
- SARS1 (seryl-tRNA synthetase 1)
- SARS2 (seryl-tRNA synthetase 2, mitochondrial)
- TARS3 (threonyl-tRNA synthetase 3)
- YARS2 (tyrosyl-tRNA synthetase 2)
- MARS2 (methionyl-tRNA synthetase 2, mitochondrial)
- YARS1 (tyrosyl-tRNA synthetase 1)
- DARS1 (aspartyl-tRNA synthetase 1)
- DALRD3 (DALR anticodon binding domain containing 3)
- QARS1 (glutaminyl-tRNA synthetase 1)
- VARS2 (valyl-tRNA synthetase 2, mitochondrial)
- NARS2 (asparaginyl-tRNA synthetase 2, mitochondrial)
- HARS2 (histidyl-tRNA synthetase 2, mitochondrial)
- TARS2 (threonyl-tRNA synthetase 2, mitochondrial)

Further genes annotated to more specific terms (9):
AARSD1, FARSA, LOC110261142, AARS2, FARSB, FARS2, AARS1, EARS2, LRRC47

Identifier: GO:0006418
Parent terms: is a tRNA aminoacylation; part of translation
Child terms with annotated genes: alanyl-tRNA aminoacylation (3); arginyl-tRNA aminoacylation (3); asparaginyl-tRNA aminoacylation (3); aspartyl-tRNA aminoacylation (1); cysteinyl-tRNA aminoacylation (2); glutamyl-tRNA aminoacylation (2); glutaminyl-tRNA aminoacylation (2); glycyl-tRNA aminoacylation (1); histidyl-tRNA aminoacylation (2); isoleucyl-tRNA aminoacylation (2); leucyl-tRNA aminoacylation (2); lysyl-tRNA aminoacylation (1); methionyl-tRNA aminoacylation (2); phenylalanyl-tRNA aminoacylation (5); prolyl-tRNA aminoacylation (2); seryl-tRNA aminoacylation (2); threonyl-tRNA aminoacylation (3); tryptophanyl-tRNA aminoacylation (2); tyrosyl-tRNA aminoacylation (2); valyl-tRNA aminoacylation (2); tRNA aminoacylation for mitochondrial protein translation (6)
